Gene set: Anaphylaxis
Species: Homo sapiens
Database: Harmonizome dataset DisGeNET Gene-Phenotype Associations
Link: https://www.disgenet.org/browser/0/1/0/C0002792
Set type: phenotype
Association: gene-phenotype associations curated from genetic association studies
Measurement: genetic association by data aggregation from genome-wide association and other genetic association studies

Genes (172):
ABHD16A, ABL1, ABO, ACADM, ACE, ADAM10, ADRB1, ADRB2, AGT, AGXT, AHR, AHRR, AICDA, ANGPT1, APOA1, ARHGEF40, ARSA, ASPG, AVP, BAAT, BFAR, BHLHE40, BRAF, BRD4, BTK,
CABS1, CAP1, CCL2, CCL3, CCL7, CD33, CD36, CD63, CD80, CD86, CDH15, CHIC2, CHRM3, COX8A, CPA3, CPA4, CPN1, CRH, CRHR1, CSF3, CTSD, CYSLTR2, DNASE1, ELAVL2, EPO,
ESR1, ESR2, F10, F8, F9, FASLG, FCER1A, FCGR1A, FCGR2A, FCGR2B, FCGR3A, FCGR3B, FLG, GAPDH, GATA1, GATA2, GCG, GPT, HACD1, HDAC3, HDC, HLA-DQB1, HP, HSPA4, HTR3A,
ICAM1, IFNG, IGH, IL10, IL13, IL17A, IL18, IL18BP, IL1A, IL1B, IL2RA, IL33, IL4, IL4R, IL5, IL6, IL9, ISG20, JAG1, KIT, KNG1, LINC02210-CRHR1, LNPEP, LOC102723407, LOC102723971,
LOC102724971, LOC105371045, LTB4R, LTC4S, LYZ, MASP2, MCAT, MCPH1, MILR1, MITF, MPO, MRC1, MRGPRX2, MS4A2, MTTP, NFKB1, NHS, NLRP3, NOS3, NOTCH1, NR0B2, NR1H4, NR4A1, NT5C3A, OGA,
PAEP, PAFAH1B2, PCLAF, PECAM1, PFAS, PITX2, PLSCR1, PROC, PTAFR, PTGS1, PTGS2, PTPN1, PTPN6, PVALB, RCAN1, RGS13, RHD, RPE65, SAA1, SAA2, SCN5A, SERPINB6, SESTD1, SGSM3, SIRT1,
SLC16A1, SOCS1, SOCS3, SORBS1, SPG7, STAT3, STAT6, STK11, STXBP2, TM7SF2, TNF, TNFRSF12A, TNFSF10, TPSD1, TRPC1, TRPV1, TSLP, TSPO, VCAM1, VEGFA, VWF, WDR11
